Organism: Homo sapiens
Source: Harmonizome dataset Pathway Commons Protein-Protein Interactions
Set type: interacting protein
Association: protein-protein associations from low-throughput or high-throughput protein-protein interaction data
Measurement: association by data aggregation

Genes (2):
- NRF1 (nuclear respiratory factor 1)
- APP (amyloid beta precursor protein)

Gene set: MARS2
methionyl-tRNA synthetase 2, mitochondrial. This gene produces a mitochondrial methionyl-tRNA synthetase protein that is encoded by the nuclear genome and imported to the mitochondrion. This protein likely functions as a monomer and is predicted to localize to the mitochondrial matrix. Mutations in this gene are associated with the autosomal recessive neurodegenerative disease spastic ataxia-3 (SPAX3). [provided by RefSeq, Apr 2014] (NCBI Entrez Gene Database, 92935)
Link: http://www.ncbi.nlm.nih.gov/gene/92935
